Organism: Homo sapiens
Source: Enrichr library TargetScan microRNA 2017
Set type: predicted targets of a microRNA
Resource: http://www.targetscan.org/

Genes (1826):
TMEM184A, ZBTB24, LCE1E, TWIST1, ANKRD13A, ENY2, RRAGD, GNL3L, MATN2, APTX, BCL2L11, ARHGAP26, FAXC, SLC4A10, ZNF555, CCDC112, ELK4, PAK5, CAPRIN1, TPX2, TTLL2, PTPN7, PRKX, UPRT, TFEC,
UNC5D, C14orf180, SRSF2, SLC39A9, MINPP1, BAGE4, ZDHHC3, CFL2, CTTNBP2NL, ERC1, PHACTR2, SULT1C2, ENPP6, VMA21, KPNB1, FGF7, IGF1R, ZIC3, PARD3, HBEGF, COL4A3, DUSP11, POLR1G, ZBTB8A, PUM2,
ZNF793, CRK, ABCC1, SMIM15, LYRM7, KCNQ3, WNT5A, GATM, LMOD2, ATP10D, A2ML1, WDR1, ZBTB33, POU6F1, PCARE, ATP1A2, ASB15, DLX1, EGF, CILK1, SNX13, CACNG8, ITGA2, NSUN7, RAB9B,
CPNE3, CLSTN3, MR1, RABL2A, EPS15, ZNF462, DRP2, MCOLN3, ATP2A2, PIK3C2G, GNA13, ANP32A, HTR2A, IFT70A, TLR7, RASSF3, TBC1D1, GPR88, RFX7, ADAM9, PDGFRA, SEPHS2, NR4A3, ELOVL7, PATJ,
LMBR1, ZNF609, EIF2S1, JADE1, PITPNM2, TMEM132E-DT, DCLK1, HEBP2, RBPJ, SLC27A6, RTL9, PAX2, RUNX1, PPM1A, CLASP1, HPS3, CAPN7, HUS1, BAGE3, WDR17, NUFIP1, TMEM98, FBXO30, CCL1, CHMP7,
ZNF268, MAP3K1, ANAPC16, MRPL17, ATXN1, STX6, ATP2B2, LDHAL6A, KCNMA1, FBXW7, TPCN2, CD177, FOXJ3, CFAP263, PVR, SERPINB8, CLIC6, CTDSPL, XIAP, SGTB, FGA, CACNA1C, ATRNL1, LIN7C, NEUROD2,
ZNF607, MTARC2, CCND2, DDHD1, RSPH1, CCT8L2, GAB1, EFCC1, PCDH9, RSU1, DCAF13, RBPMS, XRN1, GNG12, FBXL5, SLK, DCBLD2, PRAMEF5, OTX2, FCRL3, PCMT1, SIPA1L1, GPA33, FGF12, TNFAIP8,
KLHL29, GRIN2A, LACC1, CDH9, TGOLN2, SYNPO, PPP4R1, PDE4C, ALDH3A2, KLHL7, BMS1, ZEB2, PLK4, DCAF1, NSD3, SATB1, SLC2A2, PLCXD3, ZC3H4, WDR20, C8A, BORCS7, GATAD2B, OTUD3, SLC45A3,
RNF8, FNBP1L, FNBP4, GEN1, LIN54, IRAK3, LCMT2, CCDC122, PDK3, A1CF, GJA3, CERT1, MBTPS2, NUP160, LAMTOR3, ODAM, SLC25A24, CSGALNACT1, DUSP16, GRIK3, FBXW2, PAQR5, DNMBP, CDH6, HLA-DPB1,
SOX5, YTHDC1, SLC38A1, CDC25A, REEP1, UBE2QL1, RAB34, RECK, PMPCB, CORO1C, ERG, NUCKS1, ZDHHC15, CNTN3, IRX2, HES5, GABBR1, ADAM28, TMEM88, CHML, TRIM37, CLMN, CHM, PIBF1, RBBP4,
PPP2CA, ABO, ODR4, PHACTR4, TBL1XR1, ANXA7, CDK13, GATA2, MMAA, PPDPFL, PPARA, CHAD, SMCHD1, SNCA, CYRIA, GNAI3, IER2, RAP2A, CASP3, UBE2V1, XRCC2, ATPAF2, CDC14B, XPO4, VPS13C,
IGF1, CDC42BPA, PTPRM, LASP1, ASH1L, STEAP4, TGFBR2, NANOS1, ASAP2, SSTR1, COG5, SYNCRIP, TNFSF10, UBE2K, TIGD6, NIPSNAP2, NMNAT2, C17orf107, ANKRD44, RASGRP1, AEN, MZT1, ZNF781, ZNF480, CSRNP3,
CASK, MYLK4, SEMA4A, KDSR, DLGAP2, SCAI, AGAP2, KCNA1, TNFRSF9, NYAP2, C1QA, SGSM1, PDIK1L, FAT3, TOR1AIP2, GJC1, ABCD3, FMOD, PCDH11X, DDX3X, LGALSL, POLR3G, RELL1, ATG10, GAB3,
FKBP5, HEPACAM, LRRTM2, SPTBN1, TSC1, PDGFD, MBD4, NID2, TMEM266, CAPN2, CFAP44, NETO1, C4orf46, NDN, PGCKA1, CFLAR, TCHHL1, NTN1, ARHGAP12, HTR2C, ITFG2, OSBPL9, ZNF397, INPP4A, LPGAT1,
LRRC15, TMX1, PPM1K, BCDIN3D, SLC38A4, ADGRG3, EVI2B, TSHR, FAM120C, EGR1, PRDM16, PATE4, SRGAP3, RUFY2, ADCYAP1, NEK1, NRAS, PID1, CREB1, AMPD3, TMEM132B, PEDS1-UBE2V1, CEACAM7, IL17RD, AHR,
OXTR, KLLN, PTPRK, MBP, PPP2R2C, C8orf33, KRTAP3-3, ZBTB43, SNRNP48, DIP2A, PPFIBP1, RIPK1, PLAC4, SESTD1, BLOC1S5, MTMR6, PRSS23, FBXO40, ERC2, TRIM6, SHMT1, IPO9, GOLM1, DESI2, GUCA1B,
PLAA, GPR180, SERBP1, SOX6, PARVA, RAB5B, PROSER1, UBR1, PTGER4, IREB2, TP53, PSG1, TCAF1, DSEL, ADAMTS5, ARSF, AWAT2, MTAP, PGGT1B, MTMR9, PRSS16, CCSER2, TCF12, ERLIN1, ARID5B,
CASP7, AQP6, SMC6, PCDH7, DHX8, HOXA1, CCND1, SYF2, MFNG, RNF150, EXOC4, FBXL2, NRIP1, AKT1, RNGTT, COL11A1, TATDN3, AGO1, MYO5A, SLC36A1, RBFOX1, PHF6, GLYAT, SPIN1, KRTAP1-1,
MTMR11, MPZL1, TMCC1, DENND1B, ADAMTS9, FZD5, ARHGAP32, HLF, GSK3B, RBM27, CUX1, ZNF662, MDM4, PUM1, RARS1, FZD4, HGF, AUNIP, PLA2G3, SPIN4, MFAP3L, ABCA1, LHFPL2, RHAG, KIAA1328,
GJA1, NUMB, SP3, IMPACT, GAB2, B3GNT2, TMEM43, TRMT9B, PURB, COX20, ZBTB44, ARL4C, FHDC1, TTBK1, HSH2D, ABCB11, BRI3BP, DMXL1, ZNF664, GLUD1, FBXO8, TSPAN11, CCDC28A, DNAL1, PGBD2,
TBC1D25, BCL2, INHBA, PGR, DFFB, RIMBP2, UBE2R2, PRKAA2, BICRAL, LUZP6, ONECUT2, CD34, ZNF850, ABCA13, MACROD2, UBP1, ST8SIA2, CASQ2, LRRC4C, PACC1, STXBP5, CDCA7, RPL36A, HUNK, JMY,
NAA11, FLOT2, FMN1, HYCC2, ROBO1, S100PBP, NAA15, AFF1, RFX1, SLAMF7, HRH4, LAMP5, ADAMTS3, SLC35E1, ZC3H13, YAE1, STRIP1, KAZN, AGFG2, AKR1C2, SDK1, GTF2E2, IQSEC1, GOLGA6L10, RASSF8,
RTN4IP1, FXN, CYP1A1, SLC39A3, AHCYL1, FURIN, RNF207, SH3BGRL2, TLR4, GPX7, DCTN5, CCDC88A, MICAL3, FCGR2B, FMNL3, MAP3K9, RORA, CLEC2A, HS6ST3, PHF19, PBOV1, SREBF1, CACNB3, PTPN9, C10orf90,
KBTBD11, DEFB132, IFNE, NEMP2, TET1, AMDHD1, KCNH8, PROCR, HACD3, SYT1, ZNF229, LMO3, YPEL2, STAC, SLC25A43, ZNF202, YWHAZ, GABRE, PI4K2A, SNX19, SMC4, TTC33, FAM3C, SEC24D, REEP5,
SLC26A7, RORB, CLEC6A, RUNX1T1, USP13, CANX, DYNC1LI1, ISL1, SKIDA1, TRIQK, NUAK1, MPHOSPH9, NAA50, MID1, POGLUT3, SLC25A46, CLCN5, RUBCN, HS3ST5, GRK3, GLUD2, DDX18, SETD7, SCML1, SIX3,
LIF, EGFLAM, CCDC39, YWHAE, CELF3, DARS2, ABCA5, ELF2, MAGI2, SAP130, SLC13A3, GLDN, SDR16C5, ENPEP, E2F8, TET3, PHACTR1, TMEM237, VCF1, METTL15, DPYD, SCML4, FAM20B, SATB2, BEND3,
KLF4, GTF2H5, DCUN1D4, PRSS53, NLGN3, SHANK2, IKZF2, RCAN2, EPHA10, CERS6, ZFP91, TCF21, FOXRED2, LRPAP1, GFRAL, ZNF599, UBN2, SSH1, BNIP5, ALDH1A2, PCSK2, UBFD1, ABL2, XPNPEP3, RHBDD1,
HARS2, CYP2C18, DSTYK, ZFP36, FAM217B, ARRDC5, CBX5, EDDM3B, ADGRE2, PRUNE2, GNPNAT1, RAB3GAP2, RFTN2, RIT1, MIPOL1, ZNF527, PLXNA4, ZKSCAN8, AKAP13, SLC35B3, TENM2, ZC3H12A, PTGFR, SMIM19, PAPPA2,
EPDR1, PDE4D, CCK, CHL1, SSPN, CPM, MMAB, BLTP3A, CEP44, CADM3, ARRDC3, ZDHHC21, ACOT13, NKX2-4, VLDLR, HEMK1, RBM18, DCDC2, SLC7A14, PTGS1, DLC1, SDC3, KPNA3, TRIM65, RASL10A,
FBXO34, USP37, CCNC, GPI, RCHY1, MTMR3, FNIP2, WDR48, HAPLN1, SP4, WAS, ATL2, MCM8, ARHGEF38, RCBTB1, LNX2, ZNF862, MTUS2, LAIR1, RNF157, KRR1, ARHGEF6, CSNK1G1, GABRP, HOOK2,
SRGAP1, MRPS24, RTL4, GLCCI1, GPCPD1, NCKAP1L, LYPLA1, PDE10A, ACADSB, CLYBL, RSBN1, ERP44, CXCL11, CADM2, NSD2, BDH2, GDPD1, KCNJ11, CXCL12, SMG7, MAMDC2, MEF2D, DPY19L2, SORCS1, TEP1,
SPIN3, MEGF8, CELF2, DNAJC19, APRG1, KSR2, PRKCI, PRP4K, CLIC5, PARD3B, FANCG, PPP2R3A, GIMAP6, ITGB8, HCAR1, SLCO4C1, TMPRSS4, SREK1, SPRY3, TMTC1, SUDS3, ELL2, CREB3L3, DDX23, HAS3,
UTP15, TCHH, PTGS2, SUB1, AGFG1, FLRT2, PRND, ADSS2, SAMD12, SPARC, STXBP1, RYBP, RAD23B, ZNF621, NEDD4, ATF7, NDRG4, RPS6KA3, RAB14, LIMS1, MORN4, SLAIN2, MYEF2, TMEM47, ERBB4,
PHYHIPL, AHSA2P, ANKS1B, KHNYN, ZMAT3, CYTH3, STARD7, FAM135A, DACH1, SEMA4G, DNAH5, ZNF337, PRR23B, MACIR, CPNE2, GNL1, MMEL1, TMEM86A, COL15A1, TENT5A, SLC5A3, REST, MAGOHB, PIEZO1, MSX1,
TPH2, HTATIP2, TSPAN2, SORD, TTC39A, ASCC3, PKD2, EIF5AL1, EPB41L5, LPP, NPAS3, CLASP2, TYRP1, MEIS2, SYNPO2, TOB2, SCARB2, ARL4A, MBNL1, STON1, STX3, CDC42SE1, NPHS1, ATP9A, EFCAB14,
ARSB, PAK2, MISP, ZMYM2, CD164, C1orf162, FLNC, YWHAH, MARCHF1, POLA1, SCML2, ETFA, METAP2, TADA2B, CYLD, ZCRB1, BOLA1, CELF4, ISLR2, SLC23A1, AKAP6, HSPA12A, BASP1, FCHSD2, CTDSPL2,
FBXO10, APPBP2, GMNC, STEAP2, EDA, SLC2A12, PROM1, NUDT10, AKAP19, KLHDC10, HIF1AN, MYO10, EIF4E3, EAF1, HGSNAT, LHFPL3, PRH1, UBASH3B, UBE2A, KIAA1755, SLC2A11, GALNT6, GLCE, CROT, TSHZ2,
SNX9, SHPRH, PDC, TAF7L, DDX46, PLEKHG7, PDLIM2, PCDH15, VHL, MAB21L1, KIF1C, NCMAP, FRMD4A, DAZAP1, DLK1, ADAMTS6, TMED5, FERRY3, BMP6, OCRL, DOK3, F2RL2, NWD2, PHF20L1, RBFA,
STK16, TMEM135, LINC02902, MOB1A, TTPAL, TASP1, BTN2A2, KCNJ10, SLC2A13, SLC9A2, ZNF470, FYN, GPSM2, SMPD3, EXT2, FGD6, REPS2, CCDC170, NCKAP1, HSPA13, DISC1, ANKS6, TMEM167A, ZNF80, SLC41A1,
ARHGDIB, USP14, CNOT6L, PLXDC1, ABCG2, DOK6, POLD3, MS4A6A, CDH1, IL11, STX7, PIGR, ADAM22, SEC63, TANC1, CACNA2D2, ZNF25, KLHL31, GRM5, HEXB, PPP2R5E, PSG5, C2CD4A, MTX3, NAV1,
SLC3A1, TRHDE, CHMP3, KIF5C, POU2F3, GABRB2, ACVR2A, MEX3A, KLHDC1, PGAP1, SMAD4, ABCC6, KRT7, NEXMIF, SCN8A, CDH19, SEZ6, KCNN3, MORC4, SLC15A4, DRC8, TK2, HEATR9, PTAR1, COBL,
MOB4, UBE2H, OPHN1, HMGA2, HLA-DOA, SGMS2, AIPL1, MPEG1, ANGPTL3, WFDC13, KRAS, SLC36A3, RBMS2, SLU7, PI15, TAFA4, NR2E3, DGKB, PRICKLE4, TRIM63, CA3, BAGE2, STEAP3, RDH10, LPXN,
ZP1, ARIH1, CALCRL, PIPOX, SLC22A9, COIL, WNK3, SCG3, KIF14, P2RY13, WASHC2C, PRR27, NFIA, GPR65, THRB, ADORA3, MARK4, PCDH11Y, RAB3B, MEF2C, DPH6, AGGF1, CGA, TNPO3, DAPP1,
RELA, OSTM1, FPR3, EYA3, MCM4, SYNJ1, TRIM22, CD1C, AFDN, MBLAC2, RALGPS1, ACKR2, MYOCD, PLA2G4C, CD109, PCGF5, STRBP, TPM1, RIMS2, TLCD3A, ANKRD46, MYORG, UPP2, TSC22D2, KLF17,
LRRFIP2, ZFP3, C17orf78, FFAR4, CEP43, CDK1, BNC2, CHRNA5, ADRB1, TGFBR3, GNAO1, FHIP1B, RGMB, SEPTIN7, C9orf72, KCNK2, CDS1, NR2C2, PRKAG3, PAG1, POLR1F, F5, FRK, HEATR6, MAP7D3,
KCNJ2, C20orf203, ZBED1, SLC10A7, GNE, ADAMTS1, SCN2A, ADGRG4, GRHL2, DMGDH, DCC, TAB3, AGO4, MRPL42, SLFN11, VPS45, MAPT, RIC8B, RAB30, CHUK, CC2D1A, EFNA2, TLK1, RBMS3, PTGR3,
ANTXR1, CTCF, CRLF3, TMEM64, SH3TC2, GPR26, BTBD9, IL12B, GTF2A2, PRAMEF4, GLIPR1, RBMS1, ZNF780A, RC3H1, AFAP1L1, ULK2, CHMP5, ARMC8, PTGER2, C2CD2, QRFPR, FKBP4, ARNT2, IPO8, EYA1,
HNRNPC, GTPBP10, MRPS21, LCORL, C6orf58, MOB3B, SGCD, POLR1B, USP12, PNPO, NLGN2, PPARD, CNTN4, ZNF782, UNC93A, PDCD6IP, SPRED2, GARIN2, MYCL, KPNA4, ORC4, ALPK1, PHOSPHO1, STK38L, N4BP2L1,
HOMER1, HPSE2, FAM120B, PRSS56, RBM39, CDKL2, GBP5, GOLM2, FOXP3, BMERB1, DCDC1, ZNF91, FRMPD4, TACC1, ARL11, ARK2C, UPB1, MAFK, CEP85L, ZNF649, LEF1, TMEM176B, ZNF716, SNTB2, PHYHIP,
EGLN3, CGGBP1, SEC61A1, ILDR2, NR1I2, IYD, APOLD1, INPP5J, FLRT3, CPSF6, ZNF169, ANKRD34B, LAPTM5, GRM1, ERMAP, ZNF230, RGS17, PTPN11, SLFN13, PRAMEF15, MCM9, CBS, EPPIN, ZBTB20, TM9SF3,
RBM8A, SLC12A8, MITF, PLEKHM3, GNB4, ZNF558, GNRHR, SLBP, SPIRE1, OSBPL2, BCL11A, CYYR1, ZNF776, RGS5, BBS1, SRPRA, ATOSA, PDE7A, LRRC55, WDHD1, RIGI, COL9A1, FLRT1, PLEKHB2, MOSMO,
SRRM4, RABL3, AFG2A, KYAT3, OS9, ACAD10, CACNA1E, PRH2, RWDD2A, BTBD7, GREB1, ACOX1, COX18, FOXO1, GRIP2, MIER3, PHLPP1, UBR5, IQCH, DIO2, MAPK1IP1L, UBE2G2, GBP6, VPS13A, VGLL3,
TRIM9, EIF5A2, IL36RN, ZEB1, SLC4A4, B3GALNT1, LIMK1, SLC60A2, IFT57, KDELR3, B4GALT5, SHISA7, SERTM1, KIAA1549, ANK2, SMAD9, MKRN1, CRACD, RBFOX2, SEMA5B, NAB1, ATOH7, AGPAT3, GRIA2, RAPH1,
ACOXL, SDHD, BCL11B, SLC22A13, ATG4A, DNAJC6, OSBPL6, UNC119B, KAT6A, ZNF75D, COMMD10, SLC46A3, PPIL6, CNTRL, CGNL1, RAB12, ARHGEF12, MCTP2, SQSTM1, DSG2, LYLDT1, SYT5, DSN1, FBXO41, JCHAIN,
NFIB, AP3M1, ZNF320, ZNF704, GPR84, KLHL18, BACH2, EARS2, MSTN, B4GALT4, NPAP1, RNF103, NMNAT1, PRDM1, DHRS7B, KCNA7, FBN1, SLC1A4, NSL1, ARL17A, TMEM200A, THUMPD2, OTULIN, FAM199X, PHF14,
FYTTD1, CCL22, ZBTB14, XRRA1, SLC35A5, FRS2, RBM24, SULT1E1, AMACR, LILRB3, RALGAPB, NOM1, LRCH1, LSAMP, HS2ST1, KCTD3, MRPL35, GBA2, TNFSF14, ATP6V1A, ANKRD52, PFKFB3, MS4A2, TBC1D15, RBM17,
EYA2, SALL4, KLHL42, SEC23A, P2RY14, ARL6IP6, ZNF585A, FSTL1, SPG11, ATF7IP2, LUC7L2, DLST, RP1L1, GTF3C3, FRMD6, ZNF37A, PDP2, SPTAN1, EHHADH, USP46, C1orf21, PRKG2, CECR2, ANAPC2, HPCAL4,
RIMS1, FUCA1, SH3D19, NR3C1, DCX, AQP4, MTPN, GIMAP1, AADACL3, ERMP1, KLHL5, SNRPA, ADIPOQ, AZIN1, GRM8, NFKB1, TET2, WWC1, SIRT2, ZYG11B, POLR1D, PRLR, MMP7, SYK, PTGFRN,
CREB5, KCNA4, DNAAF6, PCDH10, FAABTP, NAPG, ZBTB18, ATP23, CHRNA3, PEAK1, WDFY2, SAMD8, INTS6L, KBTBD8, RABL2B, OTP, KIAA1671, VAPA, CNPY1, TAB1, NTRK2, PRG4, RNASEL, BDP1, GUCY1A1,
PI4KA, HEATR5A, ZNF155, SNX16, SPHKAP, HNRNPH3, NPM1, SHISA5, PLIN1, ZC3H11D, DGKE, AAK1, ACSL6, HSDL1, B3GALT2, RAB3IP, SYNE2, SCN9A, PPM1D, RRM2B, AFF3, ATP13A3, CDH12, ZNF277, CHST3,
ZCCHC9, SPRTN, TRAIP, NAA38, FASLG, EFNA5, CCR2, FAM161A, NR1D2, SHROOM4, DIO3, CD2AP, ZNF431, KHDRBS3, THBS2, MECOM, NME9, NHLRC2, ACVR1C, NPFFR2, MINDY2, UNC5CL, STXBP5L, EXOC5, SH2B3,
NT5C2, DENND5B, ZCCHC14, TMEM123, BCORL1, CTSS, RGS13, CSNK1D, BAALC, TMEM232, CXCL8, GPM6A, ARHGAP19, ADK, TMEM245, CEP19, RHOQ, RPRD2, HBP1, ELMOD2, NDFIP1, AMELY, TANGO6, ITGA4, XPR1,
LRIT1, LRRC10, SYNJ2BP, ZSCAN30, SMC1A, LRRC58, PPARGC1B, APOL6, ARHGAP42, CRISP3, C1orf141, HOXC11, SCN1A, GPD1L, PNPT1, GSTM3, MEOX2, ARSD, RMND1, APOBEC2, TNPO1, CCNG2, RASA1, RNASEH2C, RIMS3,
LRP12, LOX, ANKFY1, SIRT5, TMEM161B, HTR2B, ZNRF1, ENPP1, PRR23A, TRPM7, MGA, SSX2IP, TPMT, CPLX2, KIAA0040, MECR, PALM2AKAP2, FAM171B, KLB, TRAF6, PDE11A, ALPK3, NECAP2, GALM, EDEM3,
MCF2L2, GLS, EGR3, KCNA6, GFPT2, PHTF2, SYT10, RPL31, SHISAL1, SBNO1, CENPA, VCF2, FLT1, KBTBD13, MEIS1, PKIG, NPAS2, SCAMP1, TRDMT1, LINC02860, MAF, CDK19, TFAP2B, BTRC, ZNF468,
DZIP1, NEDD4L, FAIM2, PTGR2, PSME3IP1, CNDP2, PRRC2C, PPP1R9A, CCDC9B, VPS37A, PTPRN2, ABHD2, DZIP3, MAPK7, PDLIM3, ZNF148, BAGE5, DCAF17, MAP4, ETNK1, SLC39A10, PLXNC1, CCNA2, MAP3K13, SLC2A4RG,
PPAT, DUSP19, SULT1C4, VAMP4, TBXT, SSUH2, C19orf12, PLEKHG4B, DCP2, VSTM4, TMEM174, NPAT, PTMA, FUNDC2, KIAA0825, SEMA3D, EDIL3, CHD5, TMX4, GJA9, MBD1, ABCB10, FECH, ENTPD1, GRPR,
MPC2, SAMD4A, PNRC1, ADPGK, RARRES1, MBNL3, CX3CR1, H1-10, WDR36, GSE1, RAPGEF5, ZNF398, ZNF829, LCLAT1, GALNT13, WWP2, FBXO32, POP5, NFX1, MGP, KRTAP4-5, PHF8, GPR135, BID, SH3PXD2A,
ZXDC, OR12D3, CYP3A7, MLKL, SLC17A6, NCOA1, PRAMEF11, PIKFYVE, S1PR3, NWD1, PPIL1, SGPL1, SPTY2D1, TRA2B, CYP19A1, SLC31A1, CENPP, SPATA6, DLX6, ZXDB, MXI1, ABHD13, SFMBT2, DIAPH3, ESYT2,
NFASC, SP100, GRPEL2, RAB5A, CIMIP6, CHIC1, LYRM2, CFHR5, IER3IP1, GGT6, CCER1, PRAMEF9, RNF166, ENAH, DCP1A, TPCN1, MRPL19, PRKN, RPS6KA6, ZC3H6, DTX3L, LURAP1L, FHIP2A, LRATD1, USP42,
TRPS1, SLC6A4, ANXA10, TIGD5, GABRA4, ZNF697, THSD4, HID1, KLF16, NUDCD1, KCTD10, DLG2, LRTM3, RNF103-CHMP3, GHSR, NR5A2, ARHGAP29, TMEM213, ZNF436, RETREG3, RALB, CLSPN, NAT1, NXT2, RAB35,
SKA1, ZNF714, TC2N, ZNF543, PGM2L1, EML5, GON7, CNTNAP2, UBE2D3, DIS3, NECAB1, EIF3J, ELF5, NUP50, DDX6, ZSCAN23, KANK2, URGCP-MRPS24, ZNF561, SLC1A2, LDHA, SCIMP, CENPN, FCMR, PCYOX1L,
SIM1, C1orf185, CXorf58, MIA, WEE1, ADGRL1, GREM2, GXYLT1, CYB561D1, TMEM39A, PDZD2, CRACDL, ZNF831, ZNF529, TCERG1L, DERL1, GPR179, GOLGA6L9, PRPH2, DCAF10, TMEM120B, STAG2, FASTKD2, EFR3A, MRTFA,
SPEF2

Gene set: hsa-miR-4445
